absent bone marrow cell
Mus musculus, Mouse Genome Informatics, Mammalian Phenotype annotations of single-gene genotypes

lack of all cells that make up the core cavities of bones

Identifier: MP:0000175
Synonyms: absence of bone marrow cell
Parent terms: is a decreased bone marrow cell number

Genes whose perturbation gives this phenotype (2):
- Rad50 (RAD50 double strand break repair protein): Rad50<tm2Jpt>/Rad50<tm2Jpt> PMID:12208847
- Runx2 (runt related transcription factor 2): Runx2<tm1Mjo>/Runx2<tm1Mjo> PMID:9182764
